Microtus duodecimcostatus: curated Gene Ontology annotations
Source: UniProt-GOA
Evidence codes: ISS sequence or structural similarity

mitochondrial inner membrane (cellular component, GO:0005743)
- MT-CYB (Cytochrome b): located in, ISS
